GO term: transcription elongation by mitochondrial RNA polymerase
Species: Xenopus tropicalis
Database: Gene Ontology annotations
Description: The extension of an RNA molecule after transcription initiation and promoter clearance at mitochondrial promoter by the addition of ribonucleotides catalyzed by a mitchondrial RNA polymerase.
Identifier: GO:0006392
Synonyms: RNA elongation from mitochondrial promoter; transcription elongation from mitochondrial promoter
Parent terms: is a mitochondrial RNA metabolic process; is a DNA-templated transcription elongation; part of mitochondrial transcription
Aspect: biological process
Evidence codes: IEA electronic annotation

Genes annotated directly (1):
- tefm (transcription elongation factor, mitochondrial): acts upstream of or within, IEA
